microRNA set: GO0070742 c2h2 zinc finger domain binding
Species: Mus musculus
Database: miEAA, miRWalk GO mature

microRNAs (13):
mmu-miR-541-5p mmu-miR-124-3p mmu-miR-301b-3p mmu-miR-196a-5p mmu-miR-758-3p mmu-miR-362-5p mmu-miR-7b-5p mmu-miR-26b-5p mmu-miR-340-5p mmu-miR-149-5p mmu-miR-19b-3p mmu-miR-24-3p mmu-miR-9-5p
